Organism: Homo sapiens
Source: miEAA, NPInter mature

microRNAs (2):
- hsa-miR-1306-3p
- hsa-miR-532-3p

microRNA set: NONHSAG018175
